Organism: Mus musculus
Source: miEAA, miRTarBase mature

microRNAs (15):
mmu-miR-181a-5p, mmu-miR-181b-5p, mmu-miR-181c-5p, mmu-miR-181d-5p, mmu-miR-23a-3p, mmu-miR-23b-3p, mmu-miR-3093-5p, mmu-miR-3097-3p, mmu-miR-466f-3p, mmu-miR-466q, mmu-miR-467f, mmu-miR-669c-3p, mmu-miR-717, mmu-miR-871-5p, mmu-miR-878-3p

microRNA set: Itpk1
